maintenance of protein location in cell cortex of cell tip
Candida albicans SC5314, Gene Ontology annotations

A process in which a protein or protein complex is maintained in a specific location in the cell cortex of a cell tip, and is prevented from moving elsewhere. The cell cortex of a cell tip is the region directly beneath the plasma membrane at either end of the longest axis of a cylindrical or elongated cell.

Identifier: GO:0097248
Parent terms: is a maintenance of protein location in cell cortex
Aspect: biological process
Evidence codes: IEA electronic annotation

Genes annotated directly (2):
- ACF2 (Acf2p): acts upstream of or within, IEA
- CBK1 (serine/threonine protein kinase): acts upstream of or within, IEA
